Set: RSRFC4
Species: Homo sapiens
Database: Harmonizome dataset MotifMap Predicted Transcription Factor Targets
Description: myocyte enhancer factor 2A. The protein encoded by this gene is a DNA-binding transcription factor that activates many muscle-specific, growth factor-induced, and stress-induced genes. The encoded protein can act as a homodimer or as a heterodimer and is involved in several cellular processes, including muscle development, neuronal differentiation, cell growth control, and apoptosis. Defects in this gene could be a cause of autosomal dominant coronary artery disease 1 with myocardial infarction (ADCAD1). Several transcript variants encoding different isoforms have been found for this gene.[provided by RefSeq, Jan 2010] (NCBI Entrez Gene Database, 4205)
Set type: transcription factor
Association: target gene-transcription factor associations predicted using known transcription factor binding site motifs
Measurement: association by computational motif search

Genes (32):
LINC00479, ARID4A, ELAVL4, SLC2A4, TRIM47, IPO13, B3GLCT, SYT1, BEND4, CCNG1, CLCN1, RASGRP3, MAML2, CHKB, HCFC1R1, ZEB2, MIR3684, PRMT8, XK, ATP1B2, PRKACB, CNTN1, KLHDC3, SIX5, ADARB2,
PHACTR3, DTNB, ARHGAP24, NR4A1, ASB16, AKT3, CPNE2
